Gene list: hmgn2
Organism: Homo sapiens
Source: Harmonizome dataset GeneRIF Biological Term Annotations
Set type: biological term
Association: gene-biological term associations from literature-supported statements describing functions of genes
Measurement: association by literature curation
high mobility group nucleosomal binding domain 2. The protein encoded by this gene binds nucleosomal DNA and is associated with transcriptionally active chromatin. Along with a similar protein, HMGN1, the encoded protein may help maintain an open chromatin configuration around transcribable genes. The protein has also been found to have antimicrobial activity against bacteria, viruses and fungi. [provided by RefSeq, Oct 2014] (NCBI Entrez Gene Database, 3151)

Genes (9):
ACTC1, AURKB, HMGN1, HMGN2, MAPK1, MAPK3, PIAS1, PRLR, STAT5A
